Compound: 5-METHOXYPSORALEN
Species: Homo sapiens
Database: DGIdb

Targets (6):
- ALDH1A1 (aldehyde dehydrogenase 1 family member A1): DTC
- CYP2C19 (cytochrome P450 family 2 subfamily C member 19): DTC
- CYP2C9 (cytochrome P450 family 2 subfamily C member 9): DTC
- CYP2D6 (cytochrome P450 family 2 subfamily D member 6 (gene/pseudogene)): DTC
- CYP3A4 (cytochrome P450 family 3 subfamily A member 4): DTC
- TAS2R10 (taste 2 receptor member 10): agonist; GuideToPharmacology
